Organism: Caenorhabditis elegans
Source: Alliance of Genome Resources disease annotations
Evidence codes: IEA electronic annotation

Associated genes (1):
- dhcr-24 (Delta(24)-sterol reductase;Delta(24)-sterol reductase homolog dhcr-24): implicated via orthology, IEA based on DHCR24 (Hsa), Dhcr24 (Mmu)

Disease: desmosterolosis
A lipid metabolism disorder characterized by multiple congenital anomalies, developmental delay, intellectual disability, and elevated levels of the cholesterol precursor desmosterol that has material basis in homozygous or compound heterozygous mutation in the DHCR24 gene on chromosome 1p32.
Identifier: DOID:0070654
Synonyms: DHCR24-related condition
Parent terms: is a autosomal recessive disease; is a syndromic intellectual disability; is a lipid metabolism disorder; is a Multiple Abnormalities
